KUPFFER CELL
Homo sapiens, Enrichr library ARCHS4 Tissues

Set type: genes most highly and specifically expressed in a cell line or tissue across uniformly processed public RNA-seq samples
Resource: http://amp.pharm.mssm.edu/archs4

Genes (2312):
HEG1, OR2L13, FOXC1, ANG, MMP3, GAPDHP63, KLHL38, ZBTB12, TMEM51, BST1, CPNE7, CDKN2A, IGFBP5, CEACAMP10, ARHGAP10, MRPL30P1, KANK2, C1GALT1P2, VIM2P, FAM86HP, FAP, SEMA3C, H1-9P, NPIPA2, ARHGEF33,
AMOTL1, IGFN1, JSRP1, OR7E38P, URAHP, CUEDC1, GPC3, TRIL, MID2, PTX3, TEKT4, SCN5A, GNB3, PALM2AKAP2, MFAP3L, KCND3, VSTM5, MYL7, PCDHGB5, NXPH4, PGRMC2, KDELR3, KRT18P38, SDSL, RPL23AP48,
PSMC1P2, GGT1, SPATA18, C1QTNF1, ZDHHC1, IL34, CSPG4, PKD1L1, BCL9L, ZMAT3, PRSS35, NTF3, PENK, PLPPR2, RCAN1, GATA4, MYO1D, SNX18P12, GFPT2, APOL1, EPAS1, LRRIQ3, MEX3B, SERPINH1P1, AMTN,
ZSWIM5P2, ADAMTS13, RHEBP1, ITPKC, FNDC10, AKR1C7P, SMIM10L2B, TPT1P5, BBS12, CACNG7, ATF4P1, HSPB2, CXADRP2, LRRN4, SERPINA3, ANKRD53, VN1R20P, CCL11, DUSP14, OR2T33, LHX2, PKMP5, RPL17P20, SLC39A13, GXYLT2,
HOXB2, SUCLA2P1, PKD2, ARHGEF25, GPC6, KCTD15, TMEM117, KCTD16, DRICH1, OCRL, CLUHP4, RAG1, PLXND1, IGF2, DNAH10, SEZ6L2, DDR2, FCN3, DCN, GDF6, COL16A1, ADGRF5P1, CHST3, CSPG4P11, BDNF,
GAS6, PXDC1, PAMR1, MYOF, IPO8P1, GBP3, TMEM253, DHX40P1, TNFRSF10B, OR2S2, MYOZ2, SECTM1, TXNRD3, NCKAP5, APP, PPM1AP1, FAM171A2, CACNA1H, HNRNPKP4, PPIAP31, A4GALT, LRRC46, GIPC3, CTSK, CYSRT1,
CLCF1, FKBP7, GNG12, RHOBTB1, LGR4, JOSD2, CLDN1, ATRN, ECE1, ADGRF4, PPP1R3C, GSDME, PRR23D1, SUPT16HP1, COL5A2, STON1-GTF2A1L, SH3PXD2B, ZNRF2P2, SNX7, SPESP1, TXNDC5, EFHD1, PTK7, S100A13, KRT18P48,
PDZPH1P, NDN, NKAPL, H2BP2, KDM4D, CYP2S1, TAGLN, HKDC1, HSPA8P1, ADCY9, MEIS3P2, PRUNE2, PELO, ICAM1, LRRC32, RUMY4, TMEM47, PPP2R5B, ADGRF5, CICP16, NUDT4B, ANO4, SLC16A2, LIMS4, PSG1,
RAB40A, TSTD3P, FZD4, CNN2P8, TNFRSF12A, KIF7, B4GALT1, EPS8, FZD9, PTPRK, MTARC2, IFT70A, AJUBA, MTCL1, CBARP, CTF1, LAMC1, HSF2BP, ITGBL1, FAM86JP, PPIC, ARMCX1, FTH1P16, DRP2, SETD7,
OR51B5, SENP3, TLE1P1, C1R, MAP1LC3B2, ADAMTS7P1, NOP56P1, PLOD3, SLC16A8, ADAMTS12, CTAGE3P, NDST1, PRRX1, CACNA2D1, TSNAXIP1, SNPH, HNRNPCP1, COPZ2, MT1M, GATA6, LTC4S, CD177, SPARC, NCEH1, PROS1,
MGAT4B, LAYN, LOX, GBE1, NAT1, FLNA, PAPOLB, TRPV2, FBXW10B, RPL7AP28, RPP25, FKBP9P1, SHLD2P1, SHB, LAMA2, ME1, SLC16A3, PARVA, PTGER3, RAD23BP1, ABCA12, LMO7, NKD2, UNC5C, NEURL1B,
ALDH1L2, NAP1L1P3, IFNE, FTH1P1, ISLR, CALHM2, CHPF2, TMEM191B, SGMS2, ASPH, SERPINE2, PCDHGB1, FOXO6, BIVM-ERCC5, NAGLU, TBX2, CNRIP1, AGGF1P2, LOXL2, LBH, ITGAV, THY1, ANKRD50, UAP1L1, ULBP3,
COL6A3, TGFB3, CACNA1C, RRAD, CALB2, CDH2, SLC1A5, HSPA8P9, SMARCA1, PCDHB4, MAFK, ARMCX2, RAD21L1, GEM, ACTA2, EVC2, TMEM59L, SSR4P1, EXT2, FBLIM1, URGCP-MRPS24, HMGN1P35, SH2D4A, HHIPL1, EXT1,
TNIK, COXFA4L2, NANOS3, EPHA5, TTLL11, FAM90A26, PXDN, HOXA4, SH3D19, TAGLN2P1, CYP3A7, SLC9A5, PCDHGB3, SH3RF3, METRNL, NEDD8-MDP1, CTXN1, CCDC184, RAB11FIP5, SPSB1, PTCHD4, RTL9, MYH13, RGL1, CDKL4,
LYNX1, SNAI2, SHBG, TRIB3, NR1D1, EXTL1, SH3BP4, LAMB2, PCDHB3, BBOF1, RBM17P1, IL33, CASQ2, CCN2, TREML3P, SMO, MYOZ1, ERRFI1, CLIP3, GPR17, FERMT2, TMX2P1, CD4, ARHGEF17, INHBA,
RHOQP3, ANKRD30BP1, CAPN5, MFAP4, SGCG, LURAP1L, DYNLRB2, CDKN2B, MPZL1, EXOSC3P1, ATP5F1AP2, ANTXR2, ADGRD1, TPM4, VCAN, LIFR, TICAM2, TBX20, LMOD1, AGRN, NID2, CNTF, OTOGL, RPSAP52, LHFPL6,
SLC35B3, PLA2G4A, FOXD4L1, EEF1A1P11, ATP13A3, IL1R1, YKT6, AWAT2, LRP1, ZBTB45P1, DNMBP, TMEM178B, PSG7, TNFSF4, CTNNA1P1, AKR1B10, TLR4, NOMO3, SLC1A7, KLHL2P1, KBTBD11-OT1, METTL24, FOXF1, FADS2, SMIM43,
AMDHD2, INMT-MINDY4, RPS7P14, FAM182B, FRMPD4, GGT2P, LXN, GALNT2, FBN1, PCDHB2, TCAF2P1, HEPHL1, MTSS2, HMGA1P1, CTSO, MASP1, CDKN1A, MN1, NHLRC4, SERP2, FEM1AP2, UACA, SEL1L2, BRINP2, CSF2,
AQP10, RPL23AP7, IL1RAPL2, PRRG1, ENC1, ZSCAN20, PANX2, NEK11, CREB3L1, PCDHB15, RHCG, HPD, PRRT1, ADORA1, PPIAP22, VN1R83P, KCNJ8, POSTN, KRT18P28, NHERF2, KRT18P10, CCDC188, FJX1, TIMCCP1, ANO3,
PCDHGB4, MB21D2, RBMS1P1, PKMP1, CFAP53, XG, SAA1, SCARF2, RARG, HAPLN1, SLC6A9, CTSZ, ITIH3, TINAGL1, JPH2, FAM27E3, NRP1, SNX12, CYP26B1, IQCH, CBS, HSPB8, FYCO1, SH2D5, SH3BP5L,
GGT7, PARP3, MOCS1, HOXA2, FIBIN, TGM1, HSPB6, DGKI, CTAGE11P, PLOD1, SLC10A3, FGF1, ZNF503, IL1B, HLA-K, RASIP1, TNC, LRP5, MGP, MEGF6, TFAP2A, IDUA, NPY4R, MICOS10-NBL1, PSAT1,
SNX18P25, WLS, TGFB1I1, MARVELD1, TMEM26, KRT32, OPCML, HSPE1-MOB4, C1QTNF9B, SLC52A2, NOMO1, FERMT1, ZP1, SULT1E1, SLC22A14, TOB2P1, LRRC66, RHEBP2, FOXC2, TBX3, ETV7, NUDT18, FBLN5, NPAS1, CAV1,
IKBIP, PALLD, HIC1, ABCG2, NT5C1B, COL1A1, ANKRD1, C1GALT1C1L, FTH1P20, ERFE, H2BP1, SULF1, REP15, MRAS, PRSS3, SLC36A1, CNOT6LP1, RAPH1, MXRA5, MYRF, C1QTNF7, STARD5, THBS3, CNN2P4, LAMP1,
SNX9, GPAA1P1, BMS1P15, CCDC110, ADAMTS3, PPT2-EGFL8, PRDM6, RGS5, TCEA1P2, ASB5, YAP1P1, FGF16, C3, KRT8P46, ACTRT3, HSPB1P2, HNRNPA1P71, CEMP1, MBNL2, SUMO1P3, TM6SF2, MMP14, F8A3, TRIM32, TP53I3,
PPIAP3, GJD3, CDK14, PCDHGB7, PTHLH, SLC9A3P3, ANLN, CXCL1, KLHL4, TRIP6, VCAM1, ZFYVE9, CEP170P1, IL6STP1, LRFN4, MXRA7, WFDC3, STARD13, ANXA2P3, TNFSF18, FHL2, ANKRD34A, UBE2E2, CTAGE8, CCNYL1,
RND3, CHSY3, CDK7P1, VEPH1, UST, SYS1-DBNDD2, CDR2, LMNA, NT5C3AP1, TMEM132A, EIF4BP7, COL4A1, CTAGE15, MXRA8, PGAM4, CSPG4P5, HOXB5, PDGFRA, ACKR4, MAMSTR, PTGIR, KRT38, HTRA3, OR7E12P, PMP22,
FOXO3B, LY96, TP53I11, BRSK1, PCDH18, TMEM200C, CCDC3, GPX1P2, EVA1A, BCL2L2-PABPN1, AADACP1, KRTAP4-12, MRPS36P1, CCDC192, ARHGAP24, PRR15, KIF13A, ASNSP1, NT5E, DLX1, CYP51A1P2, NAP1L1P1, CDK15, XPOTP1, GPR176,
GAL3ST2, FOXS1, MYO1C, NAT14, SEC14L1P1, TMEM255B, CIMAP1C, SSH3, RNF103-CHMP3, ATP5MF-PTCD1, LMCD1, TMEM100, CD9, UPF3AP2, BAG3, MICALL2, DKK1, PRCD, CALML6, P4HA1, ARSJ, KCNT2, KLF14, FAM162B, MEDAG,
FSBP, PTGFR, ALG1L9P, PCK2, STXBP6, SELENOM, MATN2, GFRA1, CRYAB, OSMR, MSC, ELOVL4, SYNC, RNF112, IGFBP6, FBXL22, ITGA5, DPYSL3, PROCR, SGCE, ZNF512B, TAX1BP3, KRT19P1, CALD1, PCOTH,
NR2F2, DKK3, EDNRA, RPS4XP14, PACSIN3, HS2ST1, POGLUT3, ERF, SLIT3, PSG5, CD151, KLHL10, HRCT1, MMP11, EDIL3, KRT18P39, PEDS1-UBE2V1, FRAS1, ADGRA2, RARB, KRT18P18, NR1H4, VCL, NOC2LP1, ZNF287,
FZD2, RAB3IL1, TBX18, FMOD, PDE1A, SPRN, MEIS3, PRPS1P2, SRPX, TDO2, CDH24, TIGD2, AMIGO2, DOCK1, KCNG2, SNRPGP2, DOK4, HIPK4, STK32A, MOSPD1, SLC16A13, MEIS3P1, FAM180A, LHFPL2, PSG4,
FAM114A1, GREM2, NQO1, EIF4A1P2, AP1S1, CYP1A1, CPA4, MUSK, OR2L1P, CT62, PPIAL4E, MFAP5, MARCHF4, WBP1LP2, HTRA1, SLC12A8, MPP2, DIAPH3, JRKL, SERPINB7, CATSPERT, GPSM1, BCL2L2, EIF2S2P4, OSCP1,
CCDC71, PEA15, LRRC17, KRT8P33, ARHGEF34P, BBS10, PADI1, KCTD17, PCOLCE, NALF1, ZFP69B, SPOCK1, RTL3, SLC1A1, ZNF560, AGTR1, RPS8P10, UNC93B3, HAND2, PTGIS, VEGFC, PNMA6A, GOLGA8S, KRT18P1, PCDHB7,
MFAP3, PARD3B, GSTT2B, UPF3AP3, OR7E125P, E2F7, MAFIP, GJA1, PDZRN3, MORF4, EPHX1, PI4K2A, NALCN, PRSS12, CLIC4P3, KCNK2, RHOQP2, COL12A1, SRGAP2D, STK24P1, USP53, FAM86FP, PDCD1LG2, PDLIM7, GNG11,
FNDC1, CEP55, RXFP3, NLGN2, TMEM256-PLSCR3, RFTN1, CD99L2, MTX1LP, ARHGAP6, ENPP7P12, TNFAIP6, C1QL3, SMURF2P1, HIGD1AP11, SPR, ADRA1B, SLC16A4, ITGA1, PCDHAC1, VEGFA, RTL6, CSF1, HCN2, SEMA5A, FN1,
EDA, ENPEP, MT1A, TSPAN17, ASAP2, LARP6, ATP2B4, TFPI2, ANTXR1, RPL23AP97, MTHFD1L, GLI1, PSG9, SCN8A, IL15RA, CYCSP39, FBXL7, POLRMTP1, IQCJ-SCHIP1, A4GNT, LRCH2, TRL-AAG2-3, CNGA3, NEK6, SEC24D,
LDHAP7, PCDHGB9P, CEMIP, NNMT, NAT2, PCDHB5, SSC4D, CD248, PTENP1, ROM1, MFRP, ZSCAN12P1, MAPK7, SBSN, TYRP1, NAV3, ZSCAN23, APOBEC3B, RCN1P2, MMP16, CCDC74B, PRR23D2, SFRP4, PCDHGA2, H3-7,
LCA5, NBL1, MICU3, NUTF2P2, GBA1, ISL2, CXCL6, PCDHA12, MMP1, PCDHB12, NEK7, HYI, HECW2, TMEM158, HMSD, RHBDL1, CYP2G1P, TEKT4P2, SUSD1, SBNO2, B3GNT9, ATOH8, COL8A1, AFAP1L1, ATE1OSP,
SLC9B2, PCDHB18P, DCBLD2, GALNT5, FTH1P11, ARMC10P1, CORO6, KLF17P2, VPS37D, SLC25A52, MYO5BP2, IGSF23, OXCT2P1, PARS2, ITGB5, C1QTNF5, TAS2R14, EEF1A1P36, XXYLT1, OR2W3, AKT1S1, AKR1B10P1, ACTBL2, KRT18P24, ARL2-SNX15,
SOX17, ROR2, STEAP3, ESM1, JAM3, MROH9, PTPRM, KRT33B, CNTNAP1, SARDH, ABHD4, PCDHA13, UBE2SP2, SEMA3D, AKR1E2, ASIC1, LAP3P2, NPR3, RCN3, EDA2R, SNX25, NFATC4, TRPA1, RECK, RGS7BP,
RSPO3, GGT4P, SSC5D, HRAS, SERPINH1, GOT2P3, EIF2S2P3, COL7A1, VSTM2L, CYP7B1, SLC25A1P5, RDH10, GYG1P3, CPS1, AHRR, COLEC10, RBMXP4, SRPX2, RARRES2, PCDHA6, SLC4A3, RARRES1, ZNF132, CSRP1, MFGE8,
ETV2, OR7E157P, GLIPR1, GSTT2, DDI2, GBX2, NGF, FLG, KLHL30, TSSK5P, VAX2, CHRM2, TNXB, NEXN, FCRLA, HNRNPABP1, SLC26A10P, SIRT4, OR5BA1P, FGF2, PCSK9, SLC2A9, TWSG1, TRAM2, EDN1,
CYP2U1, PHLDB2, COL18A1, BMPR1AP1, MYH9, AK8, DPYSL4, MT1L, ADAM21P1, TMEM98, KRT8P13, SPRY4, SIRPA, RPSAP14, TPM2, NPPB, CCDC89, NSFP1, ITGB3, SLC39A7, STS, SLC7A11, DAB2IP, GLI2, CTAGE4,
ASPHD1, AMMECR1, ADAMTS14, PKD1P1, SLC28A3, DPY19L1, AK4P1, ZDHHC8, MAMDC2, SLC2A10, ARHGAP42P2, IFNWP19, CXCL3, OLFML3, TWIST2, IL1A, COL5A1, ENDOD1, PCGF2, ADAM21, PCDHB10, ALG1L6P, HSD11B1, CKAP4, ACE2,
MGARP, FOXD1, EPS8L2, MCHR1, KIF20A, CILP2, EMILIN1, MRGPRF, RHOC, DENND10P1, SDHDP6, SH3RF1, ADAMTS10, MYH10, ADAMTS2, ABL1, UBE2U, LRRC15, TRPC1, GPRC5B, LRP3, SH3PXD2A, LCN1, NIBAN1, BDKRB2,
BDP1P, TMEM121, MEOX2, KRTAP1-5, MDGA1, EIF4A1P4, DPP4, MRGPRX3, MBLAC1, ZNF837, ITGA3, MRC2, NOX1, BACE1, CSNK2A3, NOTCH3, OR2S1P, GPX8, ESPNL, FTH1P7, LDHAP4, TCIM, COL6A2, TRABD2B, WNK4,
ADORA2B, NPY1R, ARHGAP23, IRAG1, SLC26A1, KRT18P55, CYTH3, NUDT4P2, RPS6KA4, CCND1, ANGPTL2, TEK, SPON2, SASH1, ATP6V0A4, HDAC11, COLEC11, KLHL17, IPO7P2, APCDD1L, SERPINB8, FNDC7, SMAD3, C1S, ITPRIP,
SERPINB2, ALPK2, TSSK1B, RPS4XP22, MAP3K7CL, ZNF311, MAB21L2, CDR2L, KRT18P23, HOXA3, CDH13, PRR22, LTBP1, ELOVL2, ITGB1, ID3, HEBP1, RGS4, SLC7A5, ALX3, P4HA3, TUSC3, TGFB2, LOXL3, AVEN,
LIF, STON1, PFN1P6, SLC45A3, DIRAS1, RALA, MSL3B, COL4A2, FRMD6, ADAMTS1, ENTPD7, SOD3, SLC44A3, ITGB1BP2, KCNMA1, FSTL3, CCDC81, PLXNB3, TECTA, STEAP1, KRT18P34, ATP10D, PROB1, CFAP184, FAM218A,
VAT1, ZNF324B, SH3RF2, SAMD14, WASHC2FP, NTAN1P2, METTL27, YY2, PCDHGA11, KCNJ12, UNC5B, PHLDA2, GARIN1B, GCSHP5, RIBC1, NRSN2, AFAP1, SLC2A12, FAM163B, TRPV4, FHOD3, ROBO1, SLC35C1, ZNF205, CYP1B1,
DEPTOR, GAPDHP40, ATP5PBP5, VTN, NFASC, MAMLD1, ADGRF5P2, IBSP, F10, BCHE, OXCT2, TMEM214, TNFSF9, GGACT, FLNC, RGMB, TBCEL, MPP3, TUBB2BP1, IL13RA1, P4HA2, HLX, SDF4, BEND6, TGFBI,
PTPN21, DACT1, PCDHGA4, GRAMD4P7, HSD3BP5, SMTN, NUAK1, RPSAP70, NPM1P23, EPDR1, LMF1, PCDHA7, FAT4, QSOX1, UBE2FP1, GLIS2, BNC1, HCG4, LAMB1, MBLAC2, PRICKLE2, HSPA8P8, RUSC2, LAMA4, FGF20,
THSD1, SUGT1P1, PLEKHA4, IGFBP7, ORMDL3, MFSD1P1, DAAM2, LRRC20, MBTPS2, CDH6, CXCL8, SMCO3, C4B_2, FAM43A, SLC22A3, GKN1, ADAM23, BMP1, PORCN, ABCC11, ZNF668, GKN2, CHST14, BMP2, FBXL9P,
GOLGA2P10, CDNF, STEAP1B, KRT7, PHLDA1, GJC2, HASPIN, GAS1, ANKRD26P1, RSU1P1, KLHL5, IGFBP3, TPBG, SNX19P2, CHPF, DNAAF19, ZKSCAN8P1, HOMER3, MAGEL2, CPED1, NEO1, CLDN11, PDE5A, NHLRC1, SSPN,
MTND4P9, HCG4P5, CTIF, SGCA, F8, NIBAN2, ADH1A, NRXN3, SYPL2, NLRP10, CCDC102A, KRT18P11, CTSF, RRH, PRKG1, SLC30A1, COL1A2, PTCHD3P1, IL6, ADAMTS7, TREX2, JAKMIP3, ATP6V1G2-DDX39B, NHS, HAS2,
SDC2, SYNM, PTPRN, SVIL2P, KIAA1549L, TXNRD1, RRAS2, ZBTB47, TRPC4, PPP1R14BP3, HYDIN2, RBM24, TPST1, HNRNPA3P12, HGF, TRIM60P14, CYBRD1, FST, ARHGAP39, PMCH, ADAMTSL2, PCDHGC5, SETP3, SLC27A4, PLPP4,
CCL26, SNX25P1, FGFRL1, KRABD1, DPY19L2P3, MT2A, EHD3, JAG1, PCDHAC2, UBE2F-SCLY, MST1P2, TOX2, PAPPA2, FTH1P12, PIP5K1C, MAPRE3, ANKRD31, RHOD, THAP8, KRT18P17, RGS11, ADH5P4, LSM12P1, PEX12, KLF7P1,
ITGA7, ADGRL2, PYCR1, SEL1L3, POFUT2, ADGRG6, QRFP, ART4, DOLK, TIMM8AP1, OSGIN1, ACOX2, CYGB, GARIN1A, DHFRP1, ANXA5, TMEM198, FGD1, TEAD2, PDE4A, UBE2SP1, SLC39A14, USP35, ZNF491, PCDHGA3,
SMIM10, CMKLR2, SHC3, SYT3, SPATA9, CCIN, ABI3BP, BICC1, EGFL6, BLOC1S5-TXNDC5, STC2, PERP, NPR2, MMP12, TPMTP1, RTL8B, CCN1, BGN, FOSL1, PODN, ZBTB8OSP2, IL12A, ISM2, BAIAP2L2, EMP1,
BDKRB1, WT1, SLC39A2, IL13RA2, ELFN2, CASKIN2, ENPP7P6, PLEC, KRT18, IER5L, ADAM15, ARL4D, IQSEC2, BMP6, TPM1, AVPI1, NRK, ABCA4, NID1, PKDCC, LIMS2, EPHA2, PTGS1, NBEAP3, GPX3,
PDGFRB, PDCD5P2, CNTN3, HAS1, AK4P3, FAM133A, PDLIM4, RPSAP53, RAB32, MEGF8, KRT18P16, PLPP1, IFNWP2, ALDH1A3, MYO1B, EIF4A1P10, LETM1P2, KRT18P19, ARMC9, HSPG2, TSSK6, FAM53A, CDC42EP5, CBLN3, CMAHP,
ACO1, S100A3, KNOP1P4, GPR75-ASB3, SLC9A1, EEF1A1P33, PID1, MXRA5Y, UPK1A, PDC, SPHK1, ZNF214, ZNF727, NXPE2, GTF2IP9, RPL17P22, RPL23AP49, HOXB4, IGIP, CETP, GNA14, ZCCHC24, STAC, KCNQ5, CCL7,
GDF2, DUSP8P5, TMEFF1, CFI, YAP1, ZBTB45P2, PKDREJ, PVR, FAM3C2P, STK32B, GJA3, PRSS30P, MAP1A, ARHGAP23P1, CCBE1, SHISA3, TSHZ3, PTPRQ, CTHRC1, CTAGE1, PDGFB, PCBP4, ISCA1P1, TM4SF1, EVC,
HNRNPUL2-BSCL2, PLPP7, ANO10, CLIC4, FAM187A, TMEM63B, UBE2Q2P16, TMEM204, CDC42BPB, PCDHGA12, TP53TG3D, THSD4, PALM3, OSBPL5, DZIP1L, COL6A1, ARHGAP42, PCDHGA9, RAI1, DDIT4L, NPAS4, INAFM1, GPAT2, TRIM6-TRIM34, PLEK2,
HTR7P1, CCDC190, PAPPA, FIBCD1, PLAC9, RAB33A, PLXNB2, CHST1, KHSRPP1, OLFML1, SLC4A11, TM6SF1, ANP32AP1, GPR150, ZPLD1, ACTBP9, TRAM1L1, BCAR3, PTGS2, NACC2, NXF3, MSX2, BCAR1, INHA, BHLHE41,
NACC1, WNT5B, ARMS2, DUX4L51, AMH, CDC42EP1, DEPDC7, MYL9, RPL39P5, ZNF137P, ATOSB, ANXA2P1, ARID3C, MCTS2, TAF7L, GADD45A, ECM1, ANK3, COL4A4, OR13E1P, KRT80, FILIP1L, ADAM9, LDHAP5, RPL23AP47,
KRT18P14, RNF148, KRT18P25, LACC1, HSD17B6, SPRED2, MAP3K6, KRT18P20, ZFP28, FGF7, CAVIN2, PERM1, FNDC4, FKBP9, NRBP2, PLEKHN1, KRT18P3, ADRA2C, BAMBI, GIPC1, TMEM171, MAPK11, IL4R, FDCSP, TUBB6,
CLIP4, ZNF239, CAV2, CCN4, PANX1, CPA6, BMP4, FOXE1, GASK1B, PARP4P2, KCNE2, SLC35B2, RAET1G, UCN2, PDE7B, B4GALT2, SMPD1, BEND3P3, NUTM2B, FKBP10, PPP4R4, FGF5, MUC1, SORBS3, LRP10,
ZNF300P1, ABCC4, BMS1P10, GABRA5, IL6ST, ARHGAP20, ATF4P4, LOC102724560, FAT1, SLFN12, KCNS2, ADAMTSL5, PCDHB6, HSPA12A, TSPAN4, INSYN2B, KAZALD1, TSLP, PFN4, UFSP1, P3H3, CPLANE2, CFB, ITGA11, DAW1,
SERINC2, VIPR1, TMEM237, TIMP3, RAB4B-EGLN2, KLF9, DAG1, GALNT10, ZFP41, ARSI, KARS1P2, RAB23, TOR4A, ANO1, ENO1P4, COL14A1, KCNIP3, ATP8B1, HSD17B1P1, AOX1, RMDN2, CAMK2N2, EGFLAM, GJA9, SNAPC2,
PCDHGB2, TNFRSF11B, HMOX1, DYRK3, ROR1, MTCO2P16, MATN3, PIEZO1, XPNPEP2, ATP6V1B1, TMED7-TICAM2, MPRIPP1, B4GALNT1, MT1E, NCS1, ZNF777, TMEM240, ZNF469, SHC1, COL13A1, ID4, POM121L9P, HMCN1, HSPA9P1, FANCD2P2,
HSFX1, CCDC85A, CHST7, FAM167A, RPS10-NUDT3, FAM106C, CXCL12, PLA2G5, PLAT, TWIST1, SERPINA9, SEC16B, CLEC11A, HOXB9, ARHGEF37, PEX11G, DBH, CCDC146, VASN, SLC24A3, DCDC2B, CGB7, POPDC2, PARP4P1, WWC2,
ERCC6, ANGPTL1, CYCSP45, DMPK, ULBP2, FHL3, ABCG4, DIPK1A, SLC7A2, DIRC3, CCDC87, PAICSP1, INO80B-WBP1, DIRAS3, CDSN, SUGCT, KRT34, ACVR1, MAP1LC3A, BOK, CFHR3, ATP10A, MEMO1P1, IQUB, COL3A1,
DNAJA1P2, PITX2, NXPH3, PLSCR4, LUM, ADCY6, F2R, DSE, YWHAZP6, LBX2, EFEMP2, NCR3LG1, KRT8P26, TAFA3, ELAPOR2, DLX2, SPATA20, ZNF697, LHX9, PTGER1, FTH1P21, GPRC5C, GLIS3, ACTN1, CMTM1,
SEPTIN10, HSPD1P11, NOP56P3, GPRC5D, TANC1, CAVIN3, ACER2, G0S2, ERAP2, TRIM62, MMP15, PTPRH, SAMD11, CXCL5, SPMAP2L, OLFM1, GPC1, PIGZ, EVI5L, CLCA2, FAM167B, ST6GALNAC5, ARMC12, MYLK, FSTL1,
AKAP3, FAM219A, ZNF112, PIEZO2, CNOT12, MLF2, PLBD2, SYNPO, JADE3, LIMA1, CAVIN1, THBS1, IL36R, ZNF816-ZNF321P, PTPRR, RAPGEF5, BBC3, DAB2, PCDHGA7, LZTS1, PTPRF, CERCAM, OR8T1P, PCDHB14, TSPEAR,
ASPN, BMP10, VSIG10L, PDLIM3, SRXN1, ACTG2, FGL2, EXOC6B, HSP90B3P, COX7A1, LDLRAD2, BNIP3P5, GDF5, GRK5, MMP19, CORO2B, B4GALT7, GDF15, LRRC37A15P, KLHL29, ACCS, HS3ST3A1, SPOCD1, OTUB2, MMP10,
MSNP1, ADAMTS6, SHLD2P3, FOXL1, SYDE1, OXTR, WASF3, TSPAN9, PSD3, HS6ST1P1, EEF1GP1, TEAD4, CLEC14A, FANK1, GPR39, SCARA3, JCAD, STBD1, PCDHA8, HTR1B, PSKH1, FCRLB, HEPH, GASK1A, HTR2B,
TEAD3, FAM171A1, S100A2, BACE2, S100A16, CLMP, GALNT18, UBTD1, MYOCD, GLP2R, TBC1D19, TIMP2, PHLDA3, CYP2F2P, KIRREL1, PRR16, MARCHF3, TMEM54, ADORA2BP1, LTBP2, MINAR1, P2RX6, PPIAP9, OSR1, NUDT11,
PSORS1C1, PTGES3L-AARSD1, PMS2P10, PDLIM1, IER3, DCLK2, PCDH1, ZNF703, OR2T8, TAS2R1, ADM2, CBR3, FZD1, SNX33, GOLGA2P2Y, NPTX1, TGFBR3L, BATF2, SNTA1, ECM2, SGCD, GAS2L1, ACTN4P1, CTRB2, HSPB7,
TLCD3A, SNX19P3, KCND2, ALKAL1, ANXA10, MSRB3, CFH, CCNB3, SCFD2, NACAD, VANGL1, CHAC1, LATS2, SHISA4, FZD8, TMEM185B, ANKRD52, SPATA31F1, LGALS1, ANKRD61, IKBKGP1, PPAN-P2RY11, SLC12A4, CACNG6, CNN1,
HTR2A, P2RX6P, BEND3P1, SRP68P3, CCDC74A, LOXL4, GTF2IP14, ELK1, HSPB1P1, EVA1B, MOXD1, EPHA3, ATF4P2, TNS2, SLC25A43, LPAR1, KCNAB1, COL4A3, PCDHA3, TEAD1, RUMY3, SVEP1, RRAS, TBC1D3D, ADGRL4,
RAB7B, ADAMTS15, CST2, EGFR, FZD6, SERPINE1, MICAL2, CYS1, ITGA2, COL25A1, COL4A5, METRN, BNC2, SESN2, ZXDA, FSIP1, TMEM217, SYNPO2L, PABPC4L, SOCS5, SLC66A1LP, TATDN2P3, RTN2, CLTCL1, GREM1,
NECTIN2, PLEKHA3P1, RAI14, GPR135, HABP4, PRNP, LYPD1, LDOC1, PSAT1P1, CDH11, RFLNA, DDO, HK2P1, SYBU, HOXB7, ENG, RPL7P11, RHOQP1, ADAMTSL1, FBXO10, DDAH1, FSCN2, PRSS23, SLC4A2, PLAC1,
CCN3, RPL7L1P1, TCAF1P1, NLRP14, HNRNPA1P33, MESTP1, NTM, PHETA2, FDXR, LDHAP3, CHRDL2, THAP10, RETSAT, PAPSS2, CBX8, GATA5, SPDYE17, EFEMP1, ZNF229, CRIM1, DNAAF3, SCN9A, OLFM5P, KRTAP2-3, PKNOX2,
RBPMS, PBK, CCDC78, ZNF319, CCDC80, FAS, CCL2, NR2F1, LGALS3BP, BFSP1, FAM91A3P, FBXW11P1, MYLKP1, CD276, CA12, ISY1-RAB43, COLGALT2, CABLES1, TMEM200A, MMP23B, GYG1P1, CICP8, FBLN2, PRKD1, ACTL10,
CXADRP3, OR7E7P, TIMP1, HYAL1, TNS1, DOK5, MELTF, ZNF285BP, PLOD2, KRT8P18, WTAPP1, HOXC8, GRIN2D, IGFBP4, PRAF2, PLS3, FOXD4, SHISAL1, RHOJ, KITLG, DAPK3, OR2C3, ULBP1, THBS2, SIX5,
TNFRSF10D, RCN1, EEF1A1P1, HNRNPA1P67, RPSAP41, LRRC71, GNRHR2P1, EIF4A2P3, ITGA8, TNFAIP1, APLN, CFAP58, CEP170B, PLXNA1, COL22A1, KRT18P68, SMAD6, GLT8D2, LRRC75B, RHBDF1, ASS1P12, SYNPO2, SNAI1, OPLAH, KLHDC8B,
PDE10A, ASB1, CDC42EP2, HPX, SDC1, AHNAK2, RXFP1, LOXL1, MMP17, KIF26B, DBIL5P, S1PR3, ADAM12, GPR156, SSTR1, CRLF1, SLC41A1, PABPC5, F2RL2, TCF21, CGREF1, PEAR1, G6PD, FZD7, PDE1C,
GLRB, MMP2, C9, PCDHA11, GGN, DNAI3, RASL11A, NME1-NME2, EPGN, FMN2, BMPER, PPP1R14A, PCDHB17P, HTR7, SCN10A, CTSL, MYH15, CCDC54, LGMNP1, TMED10P2, FAM13C, PCDHGC3, ABLIM3, RGS20, OPN1SW,
CSPG4P10, DEPDC1, GAPDHP67, ANXA8L1, GOT2P2, AMOTL2, EHD2, TAFA5, DDX11L2, SNX18P1Y, GBP7, EFNB3, SYTL5, HOXC4, CCDC71L, FAM90A24, ZFPM2, LRRC73, BMS1P9, KIF17, PDE3A, PCDHB8, PPIAP33, HOXB3, BTBD8,
PDGFD, SNX18, HOXA1, AEBP1, E2F6P4, PRRX2, CAP2, OR2T32P, NEURL2, SLC45A1, LHFPL1, DUXAP8, ADAMTS7P3, POGLUT2, CST1, LDB2, SACK1H, MKRN4P, FOXL2, RPS6KA2, HOXB6, H3P4, ADGRB2, PCOLCE2, LAMC2,
TVP23C-CDRT4, ABCA8, CALU, AADAC, HSPA8P4, LRRC38, LZTS2, ADAMTS5, CPZ, POPDC3, EFNB1, NFIX
